regulation of protein localization to cell-cell junction
Macaca mulatta, Gene Ontology annotations

Any process that modulates the frequency, rate or extent of protein localization to cell-cell junction.

Identifier: GO:0150106
Parent terms: is a regulation of protein localization
Regulates: regulates protein localization to cell-cell junction
Child terms with annotated genes: positive regulation of protein localization to cell-cell junction (4); regulation of protein localization to adherens junction (2)
Aspect: biological process
Evidence codes: IEA electronic annotation

Genes annotated directly (1):
- ZDHHC7 (zinc finger DHHC-type palmitoyltransferase 7): involved in, IEA

Further genes annotated to more specific terms (5):
- DSG2 (desmoglein 2)
- CTNND1 (catenin delta 1)
- VCL (vinculin)
- PECAM1 (platelet and endothelial cell adhesion molecule 1)
- DSG3 (desmoglein 3)
